SETDB1 (SET domain bifurcated histone lysine methyltransferase 1)
Homo sapiens, ChEA3 tissue library, lung

Content: genes co-expressed with the factor in samples of this tissue

Co-expressed genes (300):
ZNF687, POGZ, DENND4B, ENSA, TDRKH, BMF, PCDHB17P, BP-2171C21.6, ILF2, TARS2, CGN, PIP5K1A, LRP5, PI4KB, HECTD1, VPS72, SLC39A1, GOLPH3L, CERS2, ARNT, BAZ1A, PSMB4, INTS3, TET3, NOP9,
LYSMD1, BCL9, RFX5, FOXA1, PRKD1, PSMD4, EDC3, ARHGAP5, GATAD2B, PATZ1, ACIN1, MRPL9, SNX6, ALK, SNX27, CUEDC1, SRP54, PPFIA1, CYP1A1, RPRD2, CTTN, RCC2, BP-2171C21.5, CDC42BPG, RPS27,
TNRC18, RALGAPA1, BRMS1L, PLXNB2, AKAP1, PLEKHA7, CACNA1H, PCDHB3, S100A13, APH1A, ZSWIM5, PCDH20, TRAF4, PRPF3, LFNG, MFSD6L, RP11-496I2.7, VPS45, HOXC10, TUFT1, CHD8, LTBP3, PRORP, SEMA3F, MTA1,
EEF1A2, PPIL2, KRT78, JTB, ZNF512B, ARHGEF19, CHD4, MBIP, GSE1, EPN3, RAI1, PAK6, PRRC2B, SPTBN2, PCDHA11, RPRM, PCDHA8, DROSHA, SNRNP200, OAT, CDC42SE1, S100A16, CBY2, FOXK2, SAPCD2,
AC018641.7, TMEM94, PUM2, BCR, SPINT1, SOX21, NKX1-2, TCF20, LSM14B, PAX9, ARID1A, CANT1, SDC1, SMARCD2, GNAT1, BLTP2, RPRD1B, INTS1, LAMA5, TPCN1, TNFAIP2, SEC16A, CDH24, KHNYN, ZNF664,
RBBP8NL, ZMYM2, LMBRD2, EXOC7, ARHGEF16, TELO2, DIDO1, NKX2-1, CTNNA1, ADGRL1, CLK2, SCRIB, PCDHB6, VEZF1, SOWAHB, S100A14, EVPL, SHANK2, DHX40, RNF31, ZNF609, ATP7B, SEMA6C, MAML1, CPSF7,
MUC20P1, PCNX3, PRRC2A, SF3B4, HIRA, EP400, TSC2, ZNF740, PCDHGB1, CDX2, ICE1, SYNCRIP, CBX2, ANP32A, HMGB3, TBC1D3, LRRC45, MUC2, HNRNPL, UBE2O, ANAPC2, SGPP2, PURB, CRTC2, GTF2I,
MTMR4, UBQLN4, PCDHB2, RECQL5, RAB40C, RNF144A, BUB1B, UBTF, PABPN1, ZBTB7B, MCM3AP, RHBDL1, RNF44, MCL1, NUP210, MTA2, C15orf62, EEF1G, HES1, SUPT16H, CREBBP, PAQR4, SREBF1, DCAF7, SBF1,
FUBP1, PPP1R26, CHRNA9, PNN, GRIN1, MDN1, GCN1, FBRSL1, DDX23, NCOR2, SMARCD1, SREBF2, AC012501.3, GDF15, SEMA4B, PSPC1, ATXN7L3, TPR, PRMT5, NSD1, GALNT7, CPSF1, CABIN1, BPIFA2, SFSWAP,
WDR90, SETD5, FBXO41, USP19, DUS1L, CTNNB1, PSMA6, SETD1B, BSPRY, LOC102724560, TTC9, PIAS3, SHB, TPCN2, HDGF, NUMA1, TRAPPC6B, TRAF7, RUMY4, GANAB, DLG3, ILF3, LMNB1, MYEF2, FGF19,
BRD9, PKP4, CBX8, RPL37, PCGF3, TLE3, SPRED2, SACK1H, UBR5, LHX6, IRF2BPL, MED13, BPTF, HERC2, DLX4, RBM8A, HUWE1, MEX3A, RHPN1, RABL6, SRSF1, RBM12B, EHMT2, SIN3A, CEP131,
TRMT2A, STRN, CRAMP1, RP13-254B10.1, UBAP2L, TAF4, GOLM1, GPSM2, HOOK1, KMT2D, AC005077.14, HCFC1, GAPDHP22, CALY, EFNB3, CERS6, RECQL4, EHBP1L1, DIP2B, HECTD4, PCDHA12, PDX1, MTNAP1, BAG6, ADAR
